BBX (BBX high mobility group box domain containing)
Homo sapiens, DoRothEA, low-confidence levels D and E

Confidence scale: A (highest, curated) to E (lowest, predicted from motifs or co-expression)

Confidence E, positive mode of regulation (753):
WAPL, RBM18, CCSER2, TJP1, ARSK, BRD3, LZTFL1, AZIN1, SLAIN1, ATP7A, ADAM10, FNDC3A, ZC2HC1A, WDR48, MAGEE1, PPP2R3A, ZNF639, GAB1, TOR1AIP1, C11orf58, WDR44, CLOCK, SERINC1, EIF4E3, SEC62,
PSIP1, SPART, TCAF1, ZNF664, KLHL7, LPP, WDR7, NEDD4, AKAP11, TUT4, ZNF644, TSHZ1, CAP2, LRRK2, CERS2, NFIA, CPSF2, UBE2H, UBE2E1, REEP3, RSRC1, HMG20A, VPS13B, SGTB, JAM3,
ATP2C1, PLEKHA3, ARL14EP, QKI, TWSG1, RSBN1L, GNA13, NIPBL, PHF3, YIPF6, TMOD2, TCEAL8, EVI5, TSPYL4, PUM1, TRAPPC11, C5orf24, WDR47, GOPC, BMPR2, ATXN1, ATF7, AK3, ATM, RAB3GAP2,
RAP1A, ARPC4, APPBP2, RO60, SLC39A10, NEK4, POLK, CCPG1, TTBK2, ASPH, SMCHD1, LATS1, SYDE2, ITPR1, SGCB, MSI2, SKIC3, CDS2, CLASP1, STAG2, NCOA2, GNB4, ARID1B, FER, KIDINS220,
RNF180, NEK9, TAF9B, CNOT6L, TTF1, L3MBTL3, CASP8AP2, RAB6A, STT3B, ARIH1, CASD1, FAM120C, NUCKS1, TTC33, UBE2Q2, PM20D2, PCDHGB5, SKAP2, KAT2B, UBXN7, PTBP3, TAOK1, SCRN1, SRPK2, ATRX,
FBXW11, PJA2, FOXN3, TMEM123, CHMP5, PPP1R9A, RNF38, CWF19L2, CREBL2, CCNI, CCP110, LSM14A, EXD2, MTDH, LMBRD1, SOCS5, SHPRH, BIRC6, ADGRL2, EVC, PLSCR4, SNX27, TCF4, PIK3C2A, DDHD1,
FAM20B, SOS2, ZC3H13, SPOPL, BPTF, TRIM23, ZNF568, DPYD, MIGA1, NOTCH2, VPS41, MYO5A, KANSL1L, EEA1, SLC30A9, RNF11, LRCH2, DUSP19, ZXDA, TBC1D19, ITSN1, IFIH1, LZIC, CPNE3, TMEM59,
MIA3, UFL1, PURB, USP8, CDC42BPA, MFF, TRAF6, PEG3, PLCL1, TAB2, TRIP11, KMT2A, PPT1, ITCH, DNAJB14, RB1, SIRT1, PGR, RGS7BP, ARL6IP5, VEZF1, FBXO11, ZYG11B, LANCL1, EXOC5,
PPP1R12A, ASXL2, TMX4, BBS7, NAA30, EIF6, NBEA, DAAM1, TBC1D5, KIF2A, MAML2, PBRM1, SELENOP, CHURC1, PBX1, UPF2, ZNF136, PTPN13, ZBTB38, ERBIN, PRRG1, URI1, RPRD1A, ARB2A, ZNF827,
BLTP1, TYW3, ZMYND11, SNX2, FBXL4, NEXMIF, CNOT4, DDX6, PHF21A, NBR1, ZMYM4, ZBTB41, PDS5A, ERC1, MAN1A2, PARP11, C21orf91, MYCBP2, PCGF5, NUDT9, RBM41, RBPJ, IFIT5, SMARCA2, CBL,
YAP1, EFCAB14, ARMC1, NEK7, DIXDC1, KIF3A, MCFD2, ZFP90, DCAF5, SMURF2, ATG5, ZNF510, BMI1, SMARCA1, WASL, RAD21, MTM1, RBSN, ENOX2, BRD7, RNF150, COG5, FBXO28, STX17, TFDP2,
KIF13A, TOPORS, ARMCX3, KLHL8, ANKIB1, PRR22, MIB1, SBF2, RECK, KMT2C, HLTF, MPDZ, NR3C2, CSDE1, HINT3, SEC63, HIBADH, UBR1, TMCC1, STRN, EID1, USP37, GULP1, ZNF354C, NF1,
DPY19L4, DCBLD2, ZFHX3, SAMD8, MLLT3, EPS15, MACF1, CAND1, RBL2, DPP8, DZIP3, FMR1, UBE3A, OGFRL1, EEF1A1, RFX5, SCAMP1, RFC1, PRUNE1, AFTPH, TRIQK, PRKACB, TMED8, G3BP2, RHOT1,
MBNL2, ZNF737, CEP120, ZNF844, SETD2, ESRRA, KLHL9, TERF2IP, GET1, OXR1, TAOK3, STXBP4, IQGAP1, BAZ2B, RAB30, SETBP1, CNOT7, JAK1, PCNP, PYGO1, EBAG9, XPO7, VPS13C, IPO5, TLK1,
NEK1, LRCH3, PAIP2, MR1, WWTR1, VWA8, RNF169, LPGAT1, PPP2R5C, MARF1, RRM2B, NSD3, RLIM, NBEAL1, BLOC1S6, NFATC3, MTMR2, ZNF518B, DARS1, YLPM1, GNG12, PDS5B, CAPN7, IFT38, ZBTB10,
CWC27, DMXL1, DENND5B, CSNK1G3, SSBP2, KIF5B, SYNJ2BP, OSGIN2, ZNF614, UVRAG, ZCWPW2, PRKAA2, HBS1L, WAC, TNPO1, GOLIM4, RAB8B, HERC3, ARPP19, SEPTIN7, DIAPH2, ZFR, CHD6, WDFY3, PCM1,
YPEL5, MITF, FCHSD2, EIF2AK2, CAPRIN1, TTC21B, ZNF148, PCDHGB3, FEM1B, ZNF609, RDX, MIER1, ICE2, UBR3, STK3, NAP1L1, ITPR2, PIK3R4, BICRAL, CDK14, CFAP418, DOCK7, DYNC1I2, ENPP4, CEP68,
OTUB1, FRYL, BACE1, ST13, WWC2, LEPROT, NXPE3, RBBP9, MLLT10, SP4, GPRASP3, TMLHE, NIN, POLR2M, HBP1, MBD5, MKLN1, ERCC6L2, KLHL27, DENND4C, ATE1, LRP12, NECTIN3, CLASP2, DMD,
TMEM245, MBNL1, MINDY2, DCP1A, DHX40, UTRN, AKT3, SGMS1, GCC2, HERC1, LNPEP, MYEF2, APLP2, PARP4, ZNF260, POC1B, FZD3, FBXL7, MAP4K3, NKIRAS1, CACNA2D1, MID2, NR3C1, CD164, FAM8A1,
PLA2G12A, NCOR1, LEPROTL1, NBAS, MAN2A1, PCMTD1, CYLD, NADK2, CHM, MTPN, FAM13C, GLG1, KTN1, NCKAP1, TMEM230, VPS37A, CGGBP1, PLEKHA5, VGLL4, PABPC5, LCA5, OSBPL8, AEBP2, TMEM170B, DYM,
NPTN, NFAT5, SNX18, PEG10, PUM2, APPL1, COPS2, MAGI3, ATP11B, IL6ST, GTF2A1, JMY, KMT2E, ZC3H12B, RAB11FIP2, PXK, KAT7, TBC1D8B, SNAPC3, HACE1, LTN1, DYNC2H1, KIAA1143, PIK3CA, PRNP,
ZNF569, PHF10, ZFYVE9, HELZ, ZRANB1, CAMSAP2, H2AZ2, STAG1, ZDHHC2, PIP4P2, IDS, ENAH, TMOD3, USP47, GOLM2, SOS1, DYRK1A, SH3BGRL, TTC28, ZMAT3, TLCD4, WWC3, PEX16, TCF12, ANO6,
FBXL17, HNRNPLL, BRWD1, CFL2, SLC25A12, PTK2, POLA1, PPP2R5E, SLC9A6, CEP97, TP53BP1, DNAJC13, SAV1, TCEA1, TMEM184C, USP13, AIDA, WNK1, NGRN, PRKAR1A, RHBDD1, KRABD5, JAZF1, SETD7, ULK2,
ZCCHC2, CTNNB1, TRIM44, RYK, STAU2, LAPTM4A, PAIP1, PREPL, ARHGAP5, FTO, SMAD4, CNTLN, LYRM7, CYP2U1, R3HDM1, RSPH3, TASOR, INPP4A, PCYOX1, RBFOX2, ROBO1, RSF1, PTGES2, NEDD1, MBTPS1,
ZDBF2, MIPOL1, ACTR3, ATP11C, REEP5, TRMT1L, NDFIP1, CDC73, PCNX1, BMPR1A, LRCH1, FYTTD1, ATAD1, SESN3, CHIC1, HP1BP3, NT5C, MRPS12, ZBTB44, RYBP, MED21, USP34, MAP9, ROCK1, PTAR1,
SH3GLB1, GNAQ, FXR1, PCDHGB7, SH3D19, NLGN1, RC3H2, PHC3, NUDT8, RPRD2, ARID4B, PHF20, LMBR1, ITFG1, RBM43, TNKS, ITGAV, SLMAP, FBXO30, TRPS1, PPP3CB, WIPF1, MORF4L1, FAM169A, ACVR1,
TMEM106B, NT5C2, PIGK, PHIP, ITPA, UMAD1, SPIN1, KCTD12, RAB12, RASA1, MAT2B, PHF6, ZFP1, PTPRK, PLEKHM3, KCTD18, EHBP1, TERF1, RNASEL, PRKD3, PFKM, POGLUT3, WLS, LRP6, RPS6KC1,
ZNF277, SLAIN2, PHF2, MBTPS2, DENND4A, PIK3CB, ATF2, FYCO1, MYO9A, TAB3, USO1, KLHL13, ZEB1, BRD10, SMAD2, DECR2, SGCE, HMGN4, SECISBP2L, ALMS1, CTDSPL2, ZDHHC15, RAB23, RAB3GAP1, FUT8,
ARHGEF12, NCOA1, GTF2I, CPQ, LIMS1, SSU72, TOGARAM1, SAMTOR, USP25, PURA, TCF7L2, ZBTB4, KIF16B, DST, TAF3, ZNF24, ZFYVE16, FAM168A, EXOC4, SCAPER, KLF12, SERINC3, ABI2, EIF4A2, KLHL20,
FBXO34, RBBP4, RABGAP1, SMAD5, EMSY, PPIG, CFAP97, ATF7IP, ZHX1, ASH1L, TCP11L1, PPP4C, TGOLN2, HACD4, FAM13B, OCIAD1, CHMP3, PRPF40A, PBX3, KATNAL1, PCDHB4, CD302, DSTYK, EFR3A, PRKG1,
ARL13B, LIX1L, KIAA0586
